# negative regulation of TOR signaling

Organism: Candidozyma auris
Source: Gene Ontology annotations
Aspect: biological process
Evidence codes: IEA electronic annotation

Any process that stops, prevents, or reduces the frequency, rate or extent of TOR signaling.

Genes annotated directly (1):
- B9J08_004906: acts upstream of or within, IEA

Further genes annotated to more specific terms (8):
B9J08_005456, B9J08_005412, B9J08_000291, B9J08_000508, B9J08_002558, ELM1, B9J08_002060, B9J08_004246

Identifier: GO:0032007
Synonyms: down regulation of TOR signaling pathway; down-regulation of TOR signaling pathway; downregulation of TOR signaling pathway; negative regulation of target of rapamycin signaling pathway; negative regulation of target of rapamycin signalling pathway; negative regulation of TOR signaling pathway
Parent terms: is a regulation of TOR signaling; is a negative regulation of intracellular signal transduction
Regulates: negatively regulates TOR signaling
Child terms with annotated genes: negative regulation of TORC2 signaling (1); negative regulation of TORC1 signaling (7)
